# Pallister-Hall syndrome

Organism: Homo sapiens
Source: DisGeNET, all sources
Class: Disease or Syndrome

Score 0.3 or more (1):
GLI3

Score below 0.1, mostly text-mined (9):
TCF4, HPD, CCN6, AGO2, VSX1, GH1, NEUROD1, PTCH1, SMO

UMLS: C0265220
